familial episodic pain syndrome 3
Saccharomyces cerevisiae S288C, Alliance of Genome Resources disease annotations

A familial episodic pain syndrome characterized by early childhood onset of intense episodic pain mainly affecting the distal lower extremities, but sometimes also the upper extremities, with pain cycles lasting several days and exacerbated by fatigue that has material basis in heterozygous mutation in the SCN11A gene on chromosome 3p22.

Identifier: DOID:0111731
Synonyms: FAMILIAL EPISODIC PAIN SYNDROME WITH PREDOMINANTLY LOWER LIMB INVOLVEMENT; FEPS3
Parent terms: is a autosomal dominant disease; is a familial episodic pain syndrome
Evidence codes: IEA electronic annotation

Associated genes (1):
- CCH1 (calcium channel protein CCH1): implicated via orthology, IEA based on SCN11A (Hsa), Scn11a (Mmu)
